# anterior/posterior pattern specification

Organism: Homo sapiens
Source: miEAA, miRPathDB GO Biological process mature

microRNAs (20):
hsa-miR-101-3p, hsa-miR-126-3p, hsa-miR-144-3p, hsa-miR-146a-5p, hsa-miR-181a-5p, hsa-miR-18a-5p, hsa-miR-196b-5p, hsa-miR-200a-3p, hsa-miR-200a-5p, hsa-miR-200b-3p, hsa-miR-200c-3p, hsa-miR-203a-3p, hsa-miR-206, hsa-miR-27a-3p, hsa-miR-34a-3p, hsa-miR-4467, hsa-miR-452-5p, hsa-miR-488-5p, hsa-miR-518c-3p, hsa-miR-6872-5p
